Organism: Sus scrofa
Source: Gene Ontology annotations
Aspect: biological process
Evidence codes: IBA biological aspect of ancestor; IDA direct assay; IEA electronic annotation; ISS sequence or structural similarity

Genes annotated directly (4):
- FH (fumarate hydratase): involved in, IDA PMID:21498518; IEA
- MDH1: involved in, IEA; IBA
- MDH1B: involved in, IEA; IBA
- ME1 (malic enzyme 1): involved in, IEA; ISS

Genes annotated directly: involved in, IEA (4):
- D2HGDH (D-2-hydroxyglutarate dehydrogenase)
- MDH2
- ME3 (malic enzyme 3)
- SUCLA2 (succinate-CoA ligase ADP-forming subunit beta)

GO term: malate metabolic process
The chemical reactions and pathways involving malate, the anion of hydroxybutanedioic acid, a chiral hydroxydicarboxylic acid. The (+) enantiomer is an important intermediate in metabolism as a component of both the TCA cycle and the glyoxylate cycle.
Identifier: GO:0006108
Synonyms: malate metabolism
Parent terms: is a dicarboxylic acid metabolic process
